Transcription factor: BHLHE40 (basic helix-loop-helix family member e40) (part 3 of 6)
Species: Homo sapiens
Database: UniBind robust binding sites
Method: ChIP-seq peaks with a well-placed motif match, within 1000 bases of a transcription start site; from most of the collection's experiments

Genes with a site, most supported first, continued:
MIR3913-1 MIR3913-2 KCNMB4 ZDHHC17 ALX1 RLIG1 MRPL42 MIR7844 LINC02410 CFAP54 LINC02453 BLTP3B BLTP3B-DT CHPT1 PAH EID3 SLC41A2 CKAP4 AC079174.1 CORO1C ALKBH2 AC084876.1 IFT81 VPS29 RAD9B
ENSG00000278993 OAS3 RFC5 PRKAB1 PRKAB1-AS1 RPLP0 PXN-AS1 AC003982.1 TRIAP1 GATC DYNLL1 SRSF9 NRAV CABP1 ENSG00000279001 ENSG00000256742 AC084018.1 HIP1R CCDC92 ZNF664 ENSG00000274874 NCOR2 AACS RAN PUS1
ENSG00000255992 FBRSL1 PXMP2 POLE ENSG00000256632 ANKLE2 CHFR ENSG00000236617 MPHOSPH8 CRYL1 EEF1AKMT1 CDK8 USPL1 PDS5B KBTBD6 KBTBD6-DT RGCC AKAP11 MED4 CDADC1 ENSG00000288743 EBPL INTS6-AS1 RPS4XP16 VPS36
SUGT1 SUGT1-DT KLF5 LMO7 LMO7-AS1 RBM26 RBM26-AS1 SPRY2 GPR180 ABCC4 UBAC2 UBAC2-AS1 CLYBL AL355338.1 PCCA ENSG00000274605 TEX30 IRS2 AL162497.1 ADPRHL1 TRAJ7 LRP10 AJUBA BCL2L2 THTPA
IRF9 DHRS1 NOP9 SCFD1 AP4S1 STRN3 SPTSSA BRMS1L MIPOL1 FOXA1 MIA2 MIA2-AS1 DNAAF2 VCPKMT CDKL1 AL359397.1 TMX1 CDKN3 PELI2 AL138995.1 NAA30 LRRC9 SIX4 TRMT5 SLC38A6
SGPP1 ESR2 AL161756.1 HSPA2 HSPA2-AS1 PLEKHG3 ENSG00000289290 PCNX1 DCAF4 ENSG00000133961 ACOT2 ZNF410 NPC2 ISCA2 YLPM1 RPS6KL1 ANGEL1 AC007686.4 IRF2BPL AC007686.3 TSHR GALC RPS6KA5 RIN3 GOLGA5
DICER1 DICER1-AS1 AK7 VRK1 SLC25A29 AL132711.1 HSP90AA1 LINC02323 TRAF3 EIF5 ENSG00000291313 ZFYVE21 XRCC3 VESTAR CDCA4 NUDT14 ENSG00000257622 BRF1 PACS2 TUBGCP5 OCA2 TJP1 AC022613.2 OTUD7A EMC7
PGBD4 GOLGA8B LOC105370777 CCDC9B DISP2 ENSG00000289148 RAD51 RAD51-AS1 RMDN3 SPINT1 SPINT1-AS1 RHOV ENSG00000274798 ENSG00000259405 EXD1 CHP1 OIP5 NUSAP1 RTF1 ITPKA RPAP1 MGA EHD4 ZNF106 MAPDA
LCMT2 SHF CEP152 ENSG00000259700 SHC4 EID1 SECISBP2L MIR4716 AP4E1 ENSG00000273674 LYSMD2 ENSG00000259712 GNB5 ENSG00000259577 PRTG NEDD4 MYO1E TPM1 RAB8B SNX1 CIAO2A OAZ2 SLC24A1 INTS14 SMAD6
SMAD3 SMAD3-AS1 AAGAB IQCH MAP2K5 ANP32A ENSG00000245750 CELF6 ENSG00000273025 ADPGK-AS1 NEO1 STOML1 CYP1A1 CSK CPLX3 FAM219B COX5A COMMD4 AC105137.2 ENSG00000246877 SCAPER IREB2 MORF4L1 MTHFS AC015871.7
CEMIP TLNRD1 LOC128071545 HOMER2 C15orf40 ENSG00000260608 ENSG00000288850 ENSG00000254779 LOC105370947 ENSG00000291159 NMB MESP2 ANPEP RN7SL346P SEMA4B BLM CRTC3-AS1 AC106028.2 AC106028.4 ENSG00000272888 ENSG00000288872 CHD2 MIR3175 LINC02351 ALDH1A3
AC090164.2 MPG AXIN1 WDR90 ENSG00000228201 RHBDL1 HAGHL CCDC78 SSTR5 SSTR5-AS1 UQCC4 TELO2 JPT2 HAGH FAHD1 SYNGR3 AC005606.2 ZNF598 MLST8 NTN3 ENSG00000215154 LOC652276 SRRM2 SRRM2-AS1 ENSG00000289222
FLYWCH1 PAQR4 PKMYT1 ENSG00000289281 AC004233.1 AC004233.2 OR1F1 TIGD7 ZNF75A LOC105371062 LINC01569 TFAP4 ENSG00000288935 GLIS2 CORO7-PAM16 CORO7 NUDT16L1 METTL22 USP7 AC087190.2 EMP2 SOCS1 ENSG00000262420 TXNDC11 SNX29
NPIPB2 MIR193B MIR193BHG BFAR RRN3 ENSG00000260735 BMERB1 NDE1 MARF1 MIR484 ITPRIPL2 ENSG00000261427 LOC107984888 MOSMO AC092119.3 NDUFAB1 RBBP6 ZKSCAN2 ZKSCAN2-DT NSMCE1-DT ATXN2L AC145285.6 NFATC2IP KCTD13 ENSG00000247735
DOC2A SMG1P5 ZNF689 ENSG00000289491 FBRS RNF40 CFAP119 HSD3B7 ARMC5 AC026471.1 NETO2 ENSG00000260281 TENT4B NOD2 MIR3181 ENSG00000261047 ENSG00000260057 AKTIP ENSG00000245694 MT1X ENSG00000259827 AC009090.3 CX3CL1 CMTM3 CMTM4
CBFB PHAF1 FBXL8 MATCAP1 FHOD1 SLC9A5 TPPP3 RIPOR1 AC027682.6 CARMIL2 CENPT PSKH1 PDF TERF2 DDX19B ENSG00000260537 COG4 SF3B3 IL34 MTSS2 CALB2 PSMD7 PSMD7-DT ENSG00000261458 WDR59
BCAR1 ADAT1 WWOX GAN ENSG00000289067 ENSG00000197943 COTL1 USP10 AC025280.2 LINC02139 MIR5093 GSE1 AC126696.1 ENSG00000260443 CYBA CDT1 RPL13 SPATA2L FANCA SPIRE2 TCF25 DEF8 CENPBD1P AFG3L1P DRC4
URAHP LIAT1 LOC105371430 VPS53 SERPINF1 RTN4RL1-AS1 MIR132 SMG6 SRR SGSM2 PAFAH1B1 CYB5D2 ANKFY1 PFN1 C1QBP BACC1 SLC2A4 KCTD11 PLSCR3 AURKB TMEM220 TMEM220-AS1 ENSG00000285220 MGC12916 PMP22
AC087164.1 LLGL1 SHMT1 SPECC1 SPECC1-DT USP22 ENSG00000289453 LINC02693 KSR1 TMEM97 POLDIP2 VMA12 ENSG00000258924 AC002094.4 ENSG00000279532 PROCA1 NEK8 FAM222B TAOK1 AC068025.1 MIR4523 GIT1 AC023389.1 CPD ENSG00000290928
NF1 MIR4733HG MIR4733 ENSG00000277511 SLFN12L AP2B1 SOCS7 MIR4734 AC006449.6 LOC100287808 PSMD3 RAPGEFL1 ENSG00000278954 KLHL11 ACLY KCNH4 AC099811.5 PLEKHH3 CNTNAP1 CCR10 VPS25 LSM12 UBTF SLC25A39 MEIOC
ADAM11 GJC1 KANSL1 KANSL1-AS1 ENSG00000261575 ENSG00000291018 WNT3 RPRML ENSG00000291209 ENSG00000263798 HOXB4 HOXB3 AC103702.1 HOXB7 HOXB9 ZNF652 ZNF652-AS1 SPOP KAT7 ENSG00000250282 LRRC59 TOM1L1 DGKE C17orf67 COIL
SCPEP1 MRPS23 MTMR4 SEPTIN4 YPEL2 DCAF7 ENSG00000288894 PRR29 ICAM2 POLG2 PRKCA ENSG00000289587 NOL11 SLC16A6 ARSG WIPI1 ENSG00000227036 ENSG00000265469 VCF1 MTNAP1 USH1G OTOP2 ARMC7 SLC25A19 MYO15B
TRIM47 RNF157-AS1 SEPTIN9 LOC112268198 TK1 AFMID ENSG00000279886 CYTH1 CANT1 C1QTNF1 CBX2 CBX4 CCDC40 TBC1D16 RNF213 ENDOV RNF213-AS1 BAIAP2 NDUFAF8 RENO1 ENSG00000278200 ENSG00000289140 PDE6G AC145207.2 CCDC57
AC132872.2 CYBC1 QTGAL EMILIN2 ENSG00000289061 NDUFV2 ENSG00000265257 ENSG00000288939 RAB31 VAPA GNAL AP005137.2 PTPN2 ENSG00000266969 CEP192 ESCO1 SNRPD1 AC011731.1 RIOK3 KCTD1 DSC2 ENSG00000265888 RNF125 ENSG00000263917 DTNA
GALNT1 RPRD1A EPG5 ARK2C ENSG00000267764 ELAC1 ENSG00000267699 NARS1 RNF152 TMX3 CYB5A ZNF407 ZNF407-AS1 SLC66A2 SHC2 POLRMT GRIN3B TMEM259 RNU6-2 GPX4 MIDN ENSG00000288704 REEP6 PCSK4 PLK5
AC027307.1 ABHD17A DOT1L-AS1 RNU6-993P ZNF555 ZNF77 FZR1 CACTIN TJP3 EEF2 SIRT6 ANKRD24 AC005523.1 SLC25A23 CRB3 TUBB4A TNFSF14 TRIP10 PNPLA6 TRAPPC5 SNAPC2 ELAVL1 ENSG00000289255 MARCHF2 ADAMTS10
ZNF559 ZNF559-ZNF177 ANGPTL6 ICAM1 YIPF2 TIMM29 ECSIT ZNF433-AS1 ZNF442 HOOK2 AC018761.2 RNASEH2A SYCE2 MIR5695 CALR GADD45GIP1 NACC1 C19orf53 AC008686.1 BRME1 CC2D1A RFX1 AC022098.4 BRD4 AKAP8
AC005785.1 CHERP AC008764.6 SIN3B MYO9B HAUS8 MRPL34 ANO8 GTPBP3 ENSG00000273654 LSM4 AC010335.1 ENSG00000280282 ATP13A1 ZNF93 ZNF43 UQCRFS1 UQCRFS1-DT POP4 USF2 ENSG00000288942 LINC01531 TMEM147 TMEM147-AS1 ARHGAP33
APLP1 NFKBID ZFP82 ZNF850 ZNF850-DT ZNF790 ZNF585B ZNF570 ZNF569 ZNF540 ZNF571-AS1 SPRED3 AC010605.1 ENSG00000268510 LRFN1 SAMD4B AC011445.2 ENSG00000288919 RPS16 EID2 PSMC4 LTBP4 NUMBL ITPKC ZNF574
ENSG00000289115 TMEM145 IRGQ ZNF221 ZNF226 AC138470.2 ENSG00000288773 CLASRP KLC3 PPP1R13L POLR1G PPM1N VASP QPCTL SNRPD2 SIX5 PNMA8A PTGIR SLC1A5 AC008622.2 NPAS1 MIR3190 MIR3191 AC073548.2 PLA2G4C
KCNA7 TEAD2 DKKL1 RCN3 PRR12 PRMT1 MED25 TBC1D17 KCNC3 CLEC11A ZNF616 ZNF480 AC010320.3 ZNF320 ZNF347 ZNF761 TPM3P9 LENG9 EPS8L1 AC010327.5 PPP6R1 HSPBP1 ISOC2 ZNF787 ZNF583
ZNF460 ZNF460-AS1 ZNF549 ZNF134 ZNF551 ENSG00000269026 ZNF552 ZNF814 ZNF256 A1BG-AS1 RPS5 MIR4754 ENSG00000232098 ZNF324B ZBTB45 TRIM28 RN7SL525P MZF1 RPL23AP79 SH3YL1 ACP1 ENSG00000290112 COLEC11 RSAD2 CMPK2
RRM2 PDIA6 SLC66A3 TRIB2 VSNL1 WDCP TP53I3 ENSG00000235072 RAB10 ENSG00000286707 SELENOI ADGRF3 TMEM214 AGBL5-AS1 CGREF1 GTF3C2 GTF3C2-AS2 EIF2B4 SNX17 NRBP1 MRPL33 LBH GALNT14 ENSG00000119812 CRIM1
EIF2AK2 CDC42EP3 RMDN2 RNU6-951P HNRNPLL MAP4K3 MAP4K3-DT LINC01819 LINC01126 RHOQ ATP6V1E2 CALM2 ENSG00000273269 EPCAM ENSG00000234690 MSH2 FOXN2 LOC105374593 RPS27A CLHC1 PUS10 PEX13 AC012368.1 AFTPH ENSG00000260101
LINC02579 ENSG00000226756 SLC1A4 ACTR2 ENSG00000273763 GMCL1 SNRPG ADD2 RN7SL160P TEX261 LOC105374796 ENSG00000258881 MCEE MPHOSPH10 ALMS1 ENSG00000285068 MTHFD2 AC073263.2 MOGS AC005041.5 LOXL3 HK2-DT TMSB10 SH2D6 AC062037.3
VAMP8 ENSG00000203363 ATOH8 ENSG00000232504 CHMP3 CHMP3-AS1 EIF2AK3-DT ZNF514 KCNIP3 NCAPH KANSL3 CNNM3 ENSG00000289135 COX5B UNC50 COA5 TXNDC9 EIF5B CHST10 PDCL3 RPL31 AC016738.1 MAP4K4 IL1R1 FHL2
UXS1 LIMS1 GCC2-AS1 SH3RF3 ENSG00000259863 BUB1 LOC105373554 FBLN7 ZC3H8 TTL EN1 DBI C2orf76 SCTR-AS1 ERCC3 AC068282.1 MIR4783 UGGT1 ENSG00000289982 LINC02572 ENSG00000286957 SMPD4BP MZT2A MCM6 ENSG00000232606
ENSG00000287115 MMADHC MMADHC-DT CACNB4 AC079790.1 NR4A2 GPD2 UPP2 ACVR1 AC013731.1 PSMD14 PSMD14-DT DPP4 ENSG00000230918 LRP2 BBS5 ENSG00000251569 PHOSPHO2 CFAP210 SP5 LINC01124 GAD1 CYBRD1 ITGA6 AC078883.2
MAP3K20 CHROMR UBE2E3 ENSG00000236153 NUP35 ANKAR OSGEPL1 OSGEPL1-AS1 NABP1 ENSG00000288900 GTF3C3 MOB4 SATB2 STRADB TRAK2 TMEM237 AC007279.2 METTL21A FZD5 ZFAND2B CHPF TMEM198 OBSL1 INHA CT75
KCNE4 SERPINE2 ITM2C GPR55 AC012507.3 C2orf72 ARMC9 NPPC ESPNL COPS9 FARP2 ENSG00000235151 LINC03100 ENSG00000291147 C20orf96 TCF15 PDYN-AS1 ENSG00000226644 ENSG00000286022 AL121899.4 ZNF343 SLC4A11 AL109976.1 DNAAF9 LINC01730
SLC23A2 BTBD3 ISM1 SNX5 MGME1 ZNF133 SEC23B CFAP61 CRNKL1 ENSG00000233492 NAPB ENSG00000279322 BCL2L1 PDRG1 KIF3B ENSG00000287850 NOL4L AHCY PIGU NCOA6 SACK1C CEP250 PHF20 SCAND1 TGIF2
DLGAP4-AS1 TGIF2-RAB5IF BPI PABPC1L RBPJL DBNDD2 PIGT PLTP SULF2 SNAP23P1 LINC01270 PTPN1 ADNP ADNP-AS1 ENSG00000231703 RBM38 PMEPA1 NKILA VAPB GNAS HRH3 ADRM1 ENSG00000225978 HAR1B ENSG00000274915
MIR3196 PPDPF GMEB2 MHENCR ARFRP1 ZGPAT SLC2A4RG DNAJC5 SAMD10 PRPF6 LKAAEAR1 PCMTD2 CXADR AF129075.2 MIS18A DONSON ITSN1 CRYZL1 SLC5A3 MRPS6 ENSG00000272657 ENSG00000159216 CLDN14-AS1 ENSG00000289221 CLDN14
AP000696.2 PSMG1 LCA5L SH3BGR FAM3B MX2 RIPK4 ENSG00000289513 NDUFV3 AGPAT3 TRAPPC10 ENSG00000182912 POFUT2 ENSG00000223768 ENSG00000288842 ENSG00000288885 LOC101928796 FTCD DIP2A ENSG00000289421 BCL2L13 ATP6V1E1 TUBA8 ESS2 SEPT5-GP1BB
PRODHLP CRKL P2RX6 ENSG00000284130 ENSG00000253823 ENSG00000274381 BCR BCRP8 ZDHHC8BP DERL3 SLC2A11 AP000350.5 GGT5 ENSG00000237601 TTC28 HSCB CHEK2 SF3A1 CCDC157 MTFP1 DRG1 PISD DEPDC5 Z82244.2 HMOX1
CDC42EP1 GGA1 TRIOBP PLA2G6 NPTXR APOBEC3H CBX7 AL031590.1 MIEF1 EP300-AS1 TCF20 SCUBE1-AS1 PARVB RTL6 MOV10L1 SELENOO TRABD-AS1 DENND6B PPP6R2 ADM2 LOC124906209 EDEM1 AC026202.2 AC026202.3 OXTR
SRGAP3-AS2 SETD5 MTMR14 CAMK1 CRELD1 EMC3 ENSG00000180385 ENSG00000291224 FANCD2 ENSG00000291078 BRK1 IRAK2 HRH1 ATG7 CAND2 IQSEC1 ENSG00000223398 MRPS25 RBSN ENSG00000289750 HACL1 UBE2E1 KLHL25P1 CMTM7 CLASP2
VILL ACVR2B-AS1 LOC105377035 RPSA AC099332.1 ZNF620 NKTR CCDC13 ZNF445 ZNF35 CDCP1 TMEM158 FYCO1 ENSG00000288717 LINC02009 ELP6 NCKIPSD IP6K2 PRKAR2A PRKAR2A-AS1 SLC25A20 NDUFAF3 IMPDH2 AC137630.3 LAMB2
GPX1 DAG1 RNF123 MST1 GMPPB GNAI2 ENSG00000235058 C3orf18 AC096920.1 DCAF1 RPL29 TWF2-DT GNL3 PBRM1 GLT8D1 ITIH1 AC097358.2 RPP14 HTD2 CFAP20DC ENSG00000243295 ATXN7 SUCLG2 SUCLG2-DT LINC00877
NSUN3 DHFR2 RIOX2 AC026100.1 TOMM70 LNP1 ADGRG7 TFG ALCAM ENSG00000242759 DUBR CD47 RMP64 NEPRO-AS1 ZBTB20 AC026341.1 ENSG00000288896 FAM162A MIX23 KPNA1 LOC107984000 ZNF148 ENSG00000289324 FAM86JP LINC02614
AC092903.2 SLC41A3 SLC41A3-AS1 CHCHD6 MIR6825 EFCAB12 TMCC1 TMCC1-DT ATP2C1 STAG1-DT DZIP1L MRAS ESYT3 PIK3CB NMNAT3 RNF7 ENSG00000285558 GK5 WWTR1-AS1 WWTR1 COMMD2 PLCH1 ENSG00000240875 LINC00881 AC092944.1
IQCJ-SCHIP1 PPM1L ENSG00000260572 NMD3 GPR160 TNIK ENSG00000279673 NCEH1 AC108667.2 MFN1 GNB4 RPL29P34 DCUN1D1 MCCC1 VWA5B2 IGF2BP2 DNAJB11 TBCCD1 RFC4 RPL39L P3H2 P3H2-AS1 ENSG00000231770 ENSG00000260261 ENSG00000290762
PCYT1A DYNLT2B TM4SF19-AS1 ENSG00000272741 TM4SF19 ENSG00000273331 RNF168 AC092933.2 NCBP2 NCBP2AS2 ENSG00000226435 ENSG00000291192 PIGG ZNF721 PCGF3 ENSG00000215367 ENSG00000273179 FAM53A LETM1 FAM86EP ENSG00000253917 TMEM128 ENSG00000289032 EVC2 WFS1
MIR4274 SH3TC1 PACRGL ADGRA3 SEPSECS ENSG00000281501 RBPJ STIM2 STIM2-AS1 UBE2K N4BP2 LINC02265 APBB2 UCHL1 UCHL1-DT TMEM33 ENSG00000249771 KCTD8 ATP10D ENSG00000286294 OCIAD1 USP46 USP46-DT DANCR LOC107986281
MIR4449 SCFD2 TMEM165 SRD5A3-AS1 CEP135 EXOC1-AS1 COX18 ANKRD17 ANKRD17-DT AREG PARM1 USO1 ENSG00000234036 CCNI ENSG00000289496 CNOT6L FRAS1 PAQR3 ENSG00000249307 ANTXR2 RASGEF1B COPS4 CDS1 ENSG00000284968 HERC6
RAP1GDS1 ENSG00000214559 ADH5 LOC100507053 LAMTOR3 GSTCD INTS12 CYP2U1 LEF1-AS1 FAM241A AP1AR ENSG00000260526 NEUROG2-AS1 ZGRF1 LARP7 SNHG8 SNORA24 SYNPO2 SCLT1 C4orf33 NDUFC1 NAA15 MAML3 ELMOD2 ANAPC10
ABCE1 ENSG00000285713 SMAD1 AC097372.1 RN7SL446P TLR2 C4orf46 NPY1R TMA16 SH3RF1 NEK1 ENSG00000198948 GALNT7 GALNT7-DT SPCS3 ENSG00000289149 DCTD AC099343.2 ACSL1 SNX25 FAT1 AC116351.2 TERLR1 NDUFS6 NSUN2
SRD5A1 LINC02236 LINC02226 MIR4458HG AC091965.1 ENSG00000279450 TRIO OTULIN OTULIN-DT AMACR ENSG00000289791 RAI14 NUP155 ENSG00000248587 RPL37 ENSG00000251131 NIM1K LOC124900976 CDC20B MCIDAS CCNO CCNO-DT PLPP1 MAP3K1 ENSG00000289152
GPBP1 DEPDC1B ENSG00000287434 ELOVL7 ERCC8 NDUFAF2 LOC124900212 PIK3R1 ENSG00000248884 CCNB1 AC010273.2 KGD4 OCLN TNPO1 FCHO2 ENSG00000272081 LOC340090 HMGCR AC008897.2 POC5 IQGAP2 ZBED3 ZBED3-AS1 PDE8B SCAMP1
SCAMP1-AS1 SERINC5 ENSG00000288741 AC026726.1 MEF2C MEF2C-AS1 GGCTP1 AC009126.1 LNPEP RIOK2 AC008883.3 GIN1 PPIP5K2 PGGT1B AC008494.3 LOC105379130 DMXL1 ENSG00000249494 TNFAIP8 CEP120 SLC12A2 SLC12A2-DT ISOC1 CDC42SE2 LINC02863
KIF3A ENSG00000288758 C5orf15 DDX46 PITX1-AS1 PITX1 AC008406.3 VTRNA2-1 Vault-3 SPOCK1 EGR1 ENSG00000289267 WDR55 DIAPH1 ENSG00000228737 RELL2 PRELID2 ADRB2 ABLIM3 SMIM3 TNIP1 ANXA6 AC008641.1 UBLCP1 ENSG00000288764
C1QTNF2 LINC01944 STC2 ENSG00000253959 KIAA1191 ENSG00000280139 SNCB EIF4E1B MIR4281 NSD1 RGS14 PDLIM7 TMED9 RMND5B ENSG00000289390 CLK4 ZNF354A SQSTM1 MAPK9 MAPK9-DT MGAT1 ENSG00000280161 ZFP62 ENSG00000250222 ENSG00000250900
TRIM41 AL033381.2 LINC01011 NQO2 NQO2-AS1 ENSG00000272277 PSMG4 SLC22A23 ECI2 ECI2-DT RPP40 FARS2 LYRM4 RREB1 DSP-AS1 NOL7 ENSG00000261071 GMPR KIF13A NHLRC1 TPMT KDM1B LNC-LBCS MBOAT1 ENSG00000227803
H4C1 H4C2 H1-4 ENSG00000291338 H2BC6 ENSG00000283064 H4C5 H4C8 ENSG00000289447 ZNF322 LINC00240 ENSG00000287966 ENSG00000224157 ENSG00000227262 HLA-K TRIM26 MDC1 HCG20 DDR1 GTF2H4 ENSG00000288473 TCF19 CCHCR1 CSNK2B GPANK1
ENSG00000263020 FKBPL GPSM3 TAP2 ENSG00000250264 AL645941.1 AL645941.3 NUDT3 TAF11 MIR7111 CLPSL2 BRPF3 ENSG00000246982 PIM1 TBC1D22B TMEM217 TMEM217B RNF8 TAF8 ATP6V0CP3 RPL7L1 CUL7 SRF DLK2 POLR1C
VEGFA AL136131.3 NFKBIE SUPT3H CYP39A1 SLC25A27 CD2AP ENSG00000270761 SMAP1 KCNQ5 ENSG00000285844 KHDC1 SLC17A5 IBTK PGM3 RWDD2A ME1 CEP162 NT5E PNRC1 PM20D2 PM20D2-AS1 KLHL32 FBXL4 CCNC
HACE1 ENSG00000271099 PREP ENSG00000286084 MTRES1 FOXO3 SESN1 CEP57L1 SMPD2 PPIL6 WASF1 TUBE1 FAM229B HDAC2 ENSG00000228624 DSE TSPYL4 RWDD1 ENSG00000289304 GOPC EPB41L2 MED23 ENPP3 STX7 SGK1
AL355881.1 MTFR2 ENSG00000234147 ADGRG6 ENSG00000232618 PHACTR2 UST PPIL4 MTRF1L ARID1B ZDHHC14 AL117344.2 EZR AL627422.2 TAGAP-AS1 MAP3K4 MAP3K4-AS1 RPS6KA2 ENSG00000249141 AL121935.2 PDGFA-DT ADAP1 AC073957.1 ELFN1 ELFN1-AS1
IQCE TTYH3 RNF216P1 ENSG00000273084 FSCN1 EIF2AK1 FAM220A SMIM10L3 RAC1 GLCCI1 ETV1 POLR1F OSBPL3 NFE2L3 HOXA5 PLEKHA8 LOC105375216 AC018637.1 KBTBD2 NT5C3A BBS9 ENSG00000270889 STARD3NL TRGV11 RALA
AC004837.4 MPLKIP SUGCT BLVRA H2AZ2 H2AZ2-DT SNHG15 CCM2 FASTKD4 GRB10 LANCL2 VOPP1 AC099681.2 SUMF2 CCT6P1 LINC03006 CCT6A2P ENSG00000289177 GTF2IRD1P1 POM121 AC211476.2 TBL2 STX1A ENSG00000242073 POM121C
HIP1 STYXL1 MDH2 ZP3 ENSG00000105793 ENSG00000280440 FZD1 LMTK2 SMURF1 ARPC1A ENSG00000284292 LOC105375421 ATP5MF ATP5MF-PTCD1 AZGP1P1 ZNF3 PMS2P1 ENSG00000272752 ENSG00000290682 AGFG2 ENSG00000184414 ENSG00000289886 EPHB4 TRIP6 MIR6875
AZGP1P2 PRKRIP1 ENSG00000290830 ALKBH4 LRWD1 MIR5090 RELN SRPK2 SLC26A4 SMIM30 ENSG00000289630 FOXP2 CAPZA2 ENSG00000273571 FAM3C ZNF800 ATP6V1F FLNC-AS1 SMO MEST KLF14 AKR1B1 FMC1 FMC1-LUC7L2 AC083880.1
BRAF ZNF783 ZNF775 AC010973.1 CDK5 AGAP3 CHPF2 SMARCD3 AC099552.5 CNPY1 AC009403.3 RNF32 RNF32-DT NOM1 MNX1 ENSG00000243479 DNAJB6 ESYT2 MCPH1 MCPH1-DT TDH-AS1 CTSB SLC7A2 NAT1 SH2D4A
NPM2 FHIP2B LGI3 SLC39A14 C8orf58 BIN3 TNFRSF10D ENSG00000253390 DOCK5 ENSG00000287185 KIF13B ENSG00000285601 SARAF AC044849.1 UBXN8 NRG1 PLPBP EIF4EBP1 ASH2L BAG4 LSM1 PLPP5 ANK1 ENSG00000289514 POLB
HGSNAT SPIDR PCMTD1 ENSG00000228801 RB1CC1 ENSG00000288818 LYPLA1 RPS20 SNORD54 ENSG00000253603 CA8 TRIM55 RRS1 RRS1-DT ENSG00000245910 RDH10 RPL7 STAU2 RNU6-1300P MRPS28 AC009812.1 FABP5 OTUD6B OTUD6B-AS1 POP1
RIDA KCNS2 ENSG00000253633 LOC101927245 AZIN1 ENSG00000253320 ENSG00000289653 OXR1 NUDCD1 ENY2 EBAG9 EBAG9UORF SYBU ENSG00000248050 DEPTOR ENSG00000245330 SNTB1 ENSG00000272502 ATAD2 FER1L6-AS1 AC100871.2 TMEM65 TRIB1 DENND3 DENND3-AS1
ENSG00000280035 ARC LYNX1 LYNX1-SLURP2 GLI4 ZC3H3 RN7SKP175 AC067930.8 MROH6 NAPRT ENSG00000279605 EEF1D TIGD5 ZNF623 DGAT1 SCRT1 LRRC24 ARHGAP39 ZNF34 SMARCA2 PUM3 ENSG00000289552 CNTLN SAXO1 RRAGA
MTAP ENSG00000264545 CDKN2B CAAP1 CHMP5 BAG1 AQP3 DCAF12 NUDT2 KIF24 RNF38 MELK FBXO10 C9orf40 ENSG00000203321 RFK PRUNE2 TLE4 ISCA1 SPIN1 ENSG00000289123 ANKRD19P LOC101929748 ENSG00000288271 SUSD3
FAM120A FAM120AOS TGFBR1 NR4A3 MSANTD3 SMC2 AL359182.1 ABCA1 KLF4 ELP1 ABITRAM ECPAS ZNF483 UGCG ZNF883 ENSG00000291094 SLC31A2 WDR31 WHRN PHF19 C5 CNTRL GSN LHX6 OLFML2A
ARPC5L GAPVD1 RN7SL30P LRSAM1 RPL12 FPGS ST6GALNAC6 TRUB2 COQ4 SLC27A4 CERCAM SPTAN1 LOC101929270 ZDHHC12 ENSG00000223478 ENDOG TOR1B TOR1A FIBCD1 RAPGEF1 AK8 SPACA9 TSC1 GFI1B MIR548AW
MED22 RPL7A SURF4 STKLD1 VAV2 BRD3OS CAMSAP1 ENSG00000238058 UBAC1 TMEM250 CCDC187 SEC16A C9orf163 CCDC183-AS1 ABCA2 LINC02908 DPP7 GRIN1 MIR3621 LRRC26 TMEM203 NDOR1 NELFB TOR4A ZMYND19
EHMT1 ARRDC1-AS1 AKAP17A PRPS2 TCEANC RBBP7 EIF1AX SMS ZFX ZFX-AS1 POLA1 ARX PRRG1 ENSG00000250349 XK RPGR ATP6AP2 CXorf38 ENSG00000270069 ZNF674-AS1 ZNF674 CDK16 USP11 PRAF2 ENSG00000289245
PPP1R3F ENSG00000286181 ENSG00000290184 KDM5C HSD17B10 WNK3 TSR2 ARHGEF9 LOC128031833 EFNB1 XIST ENSG00000278039 BRWD3 LOC124905202 DIAPH2 TRMT2B ARMCX1 BEX1 BEX4 BEX2 TCEAL7 TCEAL9 RADX TMEM164 AMMECR1
SLC25A43 C1GALT1C1 APLN ZDHHC9 ZNF280C STK26 RAP2C-AS1 PABIR3 PABIR2 MOSPD1 EOLA2 EOLA2-DT ZNF185 TREX2 HAUS7 PLXNB3 FAM50A LAGE3 FAM3A VAMP7 LINC01409 KLHL17 AGRN RNF223 TMEM240
CDK11A ENSG00000227775 TMEM52 AL590822.1 ARHGEF16 AL365330.1 NPHP4 PLEKHG5 KLHL21 ENSG00000228750 AL591163.1 ENSG00000270330 RERE ENSG00000289914 PIK3CD SRM MAD2L2 NPPB TNFRSF1B MIR7846 PRDM2 TMEM51 TMEM51-AS1 CASP9 ZBTB17
NBPF1 MFAP2 AL049569.1 ARHGEF10L ACTL8 SLC66A1 AKR7A2 KIF17 ECE1 ALPL EPHA8 PITHD1 ELOA-AS1 RCAN3 TMEM50A RPS6KA1 GPATCH3 NR0B2 NUDC KDF1 RPL32P6 MAP3K6 AHDC1 SMPDL3B SESN2
SNHG3 SNHG12 SNORA16A GMEB1 EPB41 PEF1 ENSG00000235790 AC114488.3 AL354919.1 PTP4A2 LOC128031832 ZBTB8A SYNC TMEM54 ZNF362 C1orf216 ZC3H12A LITATS1 EPHA10 YRDC C1orf122 POU3F1 MIR3659HG MYCBP MFSD2A
SCMH1-DT HIVEP3 FOXJ3 P3H1 C1orf50 ENSG00000283580 AL139289.3 ERI3 RNU5D-1 UROD HECTD3 PRDX1 PIK3R3 EFCAB14-AS1 TAL1 TTC39A TXNDC12 ECHDC2 SCP2 CPT2 LRP8 ENSG00000225675 AL357673.2 LINC01767 PLPP3
DAB1 AL136985.2 LINC02777 HOOK1 NFIA DOCK7 DOCK7-DT ITGB3BP EFCAB7 ROR1 LEPR LEPROT DNAI4 ENSG00000289394 GADD45A LRRC40 MSH4 AK5 USP33 ENSG00000289881 CCN1 AL596214.1 LRRC8C LRRC8C-DT ENSG00000271949
GFI1 ENSG00000289544 RN7SL692P TMED5 CCDC18 DR1 ENSG00000223745 FNBP1L GCLM ARHGAP29 F3 ENSG00000288736 TLCD4-RWDD3 SLC35A3 AC118553.1 ENSG00000283761 CFAP276 SORT1 GNAT2 GSTM4 STRIP1 LOC105378895 KCNC4 AL390242.1 DCLRE1B
AP4B1 SLC22A15 ATP1A1 AL136376.1 CD58 IGSF3 PTGFRN AL157904.1 CD101-AS1 TRIM45 AL359915.1 LINC01780 PHGDH RNVU1-4 LINC01145 NUDT17 POLR3GL ANKRD34A RNVU1-8 PRKAB2 ENSG00000180867 AC242426.2 CHD1L RNVU1-3 H2BC20P
VPS45 ENSG00000285184 SELENBP1 TUFT1 AL365436.2 AL391335.1 LCE2D S100A4 S100A2 CHTOP ENSG00000271853 AL162258.2 SLC27A3 ATP8B2 TDRD10 SHE KCNN3 EFNA3 FDPS AL353807.2 UBQLN4 AL139130.1 MEF2D BCAN-AS2 CRABP2
NTRK1 AL138899.1 DUSP23 ENSG00000279430 SLAMF7 RGS4 AL358115.1 ENSG00000203307 CREG1 ENSG00000285622 BLZF1 NME7 CCDC181 SLC19A2 Z99572.1 AL139142.1 DARS2 CENPL RALGPS2 FAM20B LHX4 KIAA1614-AS1 GLUL RGS16 DHX9
ENSG00000287808 COLGALT2 HMCN1 ZBTB41 ENSG00000290127 ENSG00000290125 KIF21B AL358473.1 IGFN1 LMOD1 ELF3 PPP1R12B KDM5B ETNK2 ENSG00000226330 MDM4 RBBP5 TMCC2 CDK18 SLC45A3 RAB7B IKBKE AC244034.2 DYRK3 DYRK3-AS1
HHAT SNX25P1 DTL INTS7 VASH2 ANGEL2 PTPN14 CENPF SLC30A10 IARS2 DUSP10 SUSD4 CNIH3 CNIH3-AS2 LBR ENAH ENSG00000289602 ENSG00000272562 MIXL1 ITPKB ENSG00000227711 RHOU NTPCR PCNX2 ENSG00000251508
AL160408.2 RBM34 ENSG00000289114 ERO1B MAP1LC3C AKT3 CATSPERE KIF26B PITRM1 AKR1E2 LOC105376387 SFMBT2 KIN ATP5F1C GATA3-AS1 GATA3 CELF2 PROSER2 SEPHS1 ENSG00000289585 CDNF MINDY3 RSU1 LOC105376435 NSUN6
KIAA1217 MASTL YME1L1 AL160291.1 SVIL-AS1 LOC105376473 LOC124906892 ENSG00000228816 FZD8 ZNF25 ZNF25-DT ENSG00000290535 SEPTIN7P9 ENSG00000259869 TMEM72 ZNF22-AS1 ZNF22 PARGP1 TIMM23 NCOA4 BMS1P1 TMEM273 TIMM23B-AGAP6 TIMM23B PARG
ASAH2B PRKG1-AS1 DKK1 PHYHIPL LINC00845 CTNNA3 HNRNPH3 PBLD RUFY2 DNA2 DDX21 TSPAN15 SAR1A SGPL1 ENSG00000289738 UNC5B VSIR NUDT13 CFAP70 SYNPO2L SEC24C LOC124902453 CAMK2G AP3M1 RN7SL284P
PRXL2A CCSER2 AL138767.1 PAPSS2 RNLS ENSG00000289952 STAMBPL1 FAS ACTA2 CH25H PANK1 PANK1-AS1 HTR7 FGFBP3 FGFBP3-AS1 IDE KIF11 SORBS1 ALDH18A1 RRP12 PGAM1 R3HCC1L LOXL4 ENSG00000288844 LBX1-AS1
POLL DPCD FGF8 PPRC1 NFKB2 FBXL15 SUFU ARL3 SFXN2 ENSG00000166272 RNU6-1231P NT5C2 SFR1 ITPRIP RBM20 SHOC2 BBIP1 HSPA12A ENSG00000228485 GRK5-AS1 MCMBP PLEKHA1 HTRA1 ENSG00000285955 C10orf88
LHPP CTBP2 AL157888.1 FANK1 PTPRE C10orf143 JAKMIP3 TUBGCP2 ZNF511 ZNF511-PRAP1 FUOM PAOX BET1L RIC8A AC136475.3 SIGIRR LMNTD2-AS1 MIR210 MIR210HG PHRF1 TMEM80 AP006621.4 CEND1 CRACR2B MUC6
TOLLIP TOLLIP-DT PRADX TNNI2 KCNQ1OT1 NAP1L4 OSBPL5 AC109309.1 FAM86GP ART5 BGLT3 CAVIN3 APBB1 ZNF215 AC087280.2 ZNF214 NLRP14 NLRP10 TUB TRIM66 RPL27A DENND2B ENSG00000255159 TMEM9B ENSG00000254860
DENND5A SBF2-AS1 LOC124902629 TEAD1 FAR1 ENSG00000254791 CYP2R1 NAV2 GAS2 LIN7C BDNF-AS BDNF KIF18A METTL15 DNAJC24 DCDC1 TCP11L1 CD59 LMO2 ABTB2 SLC1A2 ALKBH3-AS1 AC087521.3 AC010768.2 TP53I11
LARGE2 PHF21A MDK ARFGAP2 PTPRJ SLC43A3 ZDHHC5 MRPL16 CYB561A3 CPSF7 SDHAF2 ENSG00000256591 DAGLA FTH1 ENSG00000279491 EEF1DP8 ASRGL1 AP003306.2 TUT1 ENSG00000255508 MTA2 SNORA57 CSKMT ENSG00000255432 C11orf98
LBHD1 UQCC3 SNORD27 MARK2 ENSG00000288852 FERMT3 PPP1R14B PPP1R14B-AS1 PLCB3 KCNK4 KCNK4-CATSPERZ AP005273.2 NRXN2 RASGRP2 ZNHIT2 AP003068.3 SPDYC ENSG00000289259 RNASEH2C AP5B1 SNX32 SART1 SF3B2 RAB1B AP001107.3
ENSG00000289560 CD248 RIN1 AP001107.5 ACTN3 SPTBN2 MIR3163 MIR6860 AP001885.3 CLCF1 ENSG00000256514 AP003419.3 AIP FAM86C2P CPT1A SMIM38 ENSG00000255606 PPFIA1 ENSG00000289074 NADSYN1 ENSG00000284625 FAM86C1P ENSG00000291186 P2RY2 LOC124902709
LIPT2 LIPT2-AS1 KLHL35 CLNS1A KCTD14 TENM4 PRCP CREBZF SYTL2 FZD4 FZD4-DT CHORDC1 ENSG00000280367 TAF1D BKGD ENSG00000284057 ENDOD1 CEP126 AASDHPPT KBTBD3 ATM POGLUT3 ARHGAP20 LAYN PIH1D2
NKAPD1 TIMM8B SDHD ENSG00000255292 ENSG00000254638 PTS RBM7 C11orf71 ENSG00000255663 SIDT2 IFT46 ABCG4 ENSG00000245385 NECTIN1 ENSG00000254854 SORL1 SORL1-AS1 ZNF202 ENSG00000290080 ESAM-AS1 CCDC15 CCDC15-DT HYLS1 FOXRED1 SRPRA
TIRAP FLI1 PRDM10 PRDM10-DT APLP2 OPCML IGSF9B ACAD8 THYN1 MIR3649 ADIPOR2 CACNA2D4 THCAT155 CRACR2A ENSG00000283138 RN7SL391P LPAR5 PTPN6 ENSG00000255958 CREBL2 GPRC5A FAM234B ARHGDIB LMO3 RECQL
GOLT1B MIR920 SOX5 KRAS RASSF8 RASSF8-AS1 AC022509.3 ENSG00000255968 STK38L KLHL42 MANSC4 AC009511.2 FAR2 TSPAN11 FLJ13224 ETFBKMT BICD1 BICD1-AS1 TWF1 SLC38A1 HDAC7 AC121338.2 CCDC184 TUBA1B FMNL3
AQP5-AS1 SLC4A8 SLC4A8-AS1 ATG101 CSAD ZNF740 ATP5MC2 CALCOCO1 HOXC5 MIR615 COPZ1 ENSG00000289854 PYM1 ENSG00000278400 NXPH4 MARS1 ENSG00000287908 SLC26A10P AGAP2 CYP27B1 TSFM RASSF3-AS1 AC025262.4 MSRB3 HMGA2-AS1
LLPH LLPH-DT IRAK3 RAP1B ENSG00000289173 CPSF6 ENSG00000257818 CNOT2 PRANCR PPFIA2 SLC6A15 TMTC3 CEP290 DUSP6 ENSG00000139323 POC1B-GALNT4 LINC02404 BTG1 ENSG00000245904 LINC02391 NDUFA12 AMDHD1 CCDC38 CDK17 NEDD1
ANKS1B AC078916.1 ARL1 AC063948.1 AC010205.1 RPL9P24 NFYB CHST11 TCP11L2 POLR3B C12orf76 ENSG00000289311 NAA25 TRAFD1 RASAL1 DRC10 TPCN1 ENSG00000257359 TBX3 LINC00173 AC125603.3 ENSG00000290033 WSB2 VSIG10 PXN
HNF1A RHOF CFAP251 LINC02985 ZCCHC8 AC127002.2 CDK2AP1 COPS5P2 LINC00939 LINC02826 AC079949.1 AC079949.5 SLC15A4 LINC02418 AC055717.2 AC140118.1 SFSWAP MMP17 EP400 PGAM5 RNA5SP24 PSPC1 ENSG00000233405 LINC00327 PARP4
ENSG00000261485 ENSG00000225039 UBE2L5 AL139383.1 SOHLH2 CCNA1 LHFPL6 COG6 SUGT1P3 ELF1 WBP4 DNAJC15 CCDC122 LACC1 SMIM2-AS1 TSC22D1 ENSG00000225727 RUBCNL CAB39L FAM124A INTS6 DHRS12 ENSG00000231856 ENSG00000279677 ATP7B
ALG11 THSD1 PCDH9 KLF12 COMMD6 CLN5 ENSG00000283208 TGDS FARP1 AL137139.2 ERCC5 EFNB2 MYO16 ENSG00000236053 RAB20 NAXD NAXD-AS1 ANKRD10 AL442128.2 ARHGEF7 AL353704.1 MCF2L TFDP1 PARP2 AL355075.4
RPPH1 METTL3 PRMT5 PRMT5-DT ENSG00000258457 ENSG00000259132 BCL2L2-PABPN1 PCK2 LTB4R NFATC4 STXBP6 HECTD1 HEATR5A HEATR5A-DT AL162311.3 MBIP AL132857.1 SSTR1 TRAPPC6B LRFN5 LRR1 POLE2 RN7SL3 NIN PYGL
AL365295.2 LOC124903317 SAMD4A GCH1 LGALS3 FBXO34 FBXO34-AS1 AP5M1 EXOC5 TOMM20L ENSG00000258658 DACT1 JKAMP L3HYPDH HIF1A-AS3 PPP2R5E ENSG00000261242 VTI1B RAD51B ENSG00000258531 DCAF5 EXD2 AC004825.2 AC004817.2 AC004817.5
DPF3 ZFYVE1 PAPLN AC005280.1 ACOT1 ACOT4 ENSG00000288797 ACOT6 PNMA1 MIDEAS GPATCH2L AC016526.4 ALKBH1 SLIRP STON2 SPATA7 AL162171.1 CALM1 ASB2 GSC ENSG00000285205 C14orf132 BCL11B CYP46A1 ENSG00000258620
ENSG00000275161 MOK ZNF839 CINP TECPR2 ENSG00000288610 TNFAIP2 ENSG00000259717 KLC1 LINC02691 TMEM179 ADSS1 SIVA1 AKT1 RPS26P49 CLBA1 JAG2 BTBD6 IGHV4-80 CYFIP1 APBA2 EMC4 LPCAT4 KNL1 TYRO3
